microRNA set: NONHSAG039457
Species: Homo sapiens
Database: miEAA, NPInter mature

microRNAs (6):
- hsa-miR-4262
- hsa-miR-384
- hsa-miR-181b-3p
- hsa-miR-130a-3p
- hsa-miR-299-3p
- hsa-miR-668-3p
